# Activated NOTCH1 Transmits Signal to the Nucleus

Organism: Homo sapiens
Source: miEAA, miRPathDB Reactome mature

microRNAs (11):
- hsa-miR-130a-3p
- hsa-miR-130b-3p
- hsa-miR-301a-3p
- hsa-miR-301b-3p
- hsa-miR-3666
- hsa-miR-4295
- hsa-miR-454-3p
- hsa-miR-541-5p
- hsa-miR-653-5p
- hsa-miR-6716-5p
- hsa-miR-6730-5p
